PHC(WBbt:0008446)
Caenorhabditis elegans, WormEnrichr library Anatomic Associations WormBase 2018

Set type: genes associated with an anatomical structure

Genes (15):
- mab-23 (DM domain-containing protein mab-23)
- srab-12 (Serpentine Receptor, class AB (class A-like))
- ida-1 (Receptor-type tyrosine-protein phosphatase-like ida-1)
- ceh-14 (LIM/homeobox protein ceh-14)
- plr-1 (putative E3 ubiquitin-protein ligase plr-1)
- eat-4 (Major facilitator superfamily (MFS) profile domain-containing protein;putative vesicular glutamate transporter eat-4)
- rcan-1 (Calcipressin-like protein)
- dop-1 (Dopamine receptor 1)
- ptl-1 (Microtubule-associated protein)
- ncr-1 (NPC intracellular cholesterol transporter 1 homolog 1)
- unc-73 (CRAL-TRIO domain-containing protein;DH domain-containing protein;Rho guanine nucleotide exchange factor 26;Triple functional domain protein)
- unc-9 (Innexin;Innexin unc-9)
- dkf-1 (Serine/threonine-protein kinase dkf-1)
- tmc-1 (Transmembrane channel-like protein 1)
- flp-11 (SPLDEEDFAPESPLQ-amide)
